Organism: Homo sapiens
Source: miEAA, miRBase Cluster precursor

microRNAs (2):
- hsa-mir-4421
- hsa-mir-6500

microRNA set: chr1 51059837 51060103
